Organism: Homo sapiens
Source: miEAA, GO Annotations indirect mature

microRNAs (106):
- hsa-miR-4517
- hsa-miR-3173-5p
- hsa-miR-1296-5p
- hsa-miR-92b-3p
- hsa-miR-6776-3p
- hsa-miR-4524b-3p
- hsa-miR-6840-3p
- hsa-miR-187-5p
- hsa-miR-223-5p
- hsa-miR-6867-5p
- hsa-miR-493-5p
- hsa-miR-1539
- hsa-miR-1246
- hsa-miR-1290
- hsa-miR-3185
- hsa-miR-2277-5p
- hsa-miR-3615
- hsa-miR-1277-5p
- hsa-miR-371b-3p
- hsa-miR-4666a-5p
- hsa-miR-29b-3p
- hsa-miR-212-5p
- hsa-miR-6777-5p
- hsa-miR-181a-3p
- hsa-miR-874-3p
- hsa-miR-4745-3p
- hsa-miR-412-5p
- hsa-miR-4637
- hsa-miR-221-3p
- hsa-miR-4446-3p
- hsa-miR-7976
- hsa-miR-193b-3p
- hsa-miR-6768-3p
- hsa-miR-4733-3p
- hsa-miR-3188
- hsa-miR-5585-3p
- hsa-miR-3692-3p
- hsa-miR-99a-5p
- hsa-miR-1538
- hsa-miR-892a
- hsa-miR-610
- hsa-miR-4757-3p
- hsa-miR-421
- hsa-miR-5011-5p
- hsa-miR-574-5p
- hsa-miR-4484
- hsa-miR-6880-3p
- hsa-miR-181d-5p
- hsa-miR-3158-3p
- hsa-miR-5089-5p
- hsa-miR-146b-3p
- hsa-miR-222-3p
- hsa-miR-585-5p
- hsa-miR-615-3p
- hsa-miR-6785-3p
- hsa-miR-6817-5p
- hsa-miR-5088-5p
- hsa-miR-7-1-3p
- hsa-miR-93-5p
- hsa-miR-92a-3p
- hsa-miR-4769-3p
- hsa-miR-4706
- hsa-miR-6506-5p
- hsa-miR-331-3p
- hsa-miR-6886-3p
- hsa-miR-769-5p
- hsa-miR-552-5p
- hsa-miR-190a-3p
- hsa-miR-29a-3p
- hsa-miR-193a-3p
- hsa-miR-6889-5p
- hsa-miR-652-3p
- hsa-miR-28-3p
- hsa-miR-6799-3p
- hsa-miR-302d-5p
- hsa-miR-25-3p
- hsa-miR-548v
- hsa-miR-6813-3p
- hsa-miR-5590-5p
- hsa-miR-619-5p
- hsa-miR-100-5p
- hsa-miR-876-5p
- hsa-miR-302b-5p
- hsa-miR-554
- hsa-let-7e-5p
- hsa-miR-124-3p
- hsa-miR-22-3p
- hsa-miR-6752-3p
- hsa-miR-29c-3p
- hsa-miR-2909
- hsa-miR-548an
- hsa-miR-106b-3p
- hsa-miR-1976
- hsa-miR-93-3p
- hsa-miR-4305
- hsa-miR-6871-3p
- hsa-miR-26a-5p
- hsa-miR-1266-3p
- hsa-miR-3613-3p
- hsa-miR-5682
- hsa-miR-4749-5p
- hsa-miR-18a-3p
- hsa-miR-4479
- hsa-miR-3167
- hsa-miR-3175
- hsa-miR-938

microRNA set: CST complex (GO:1990879)
